GO term: maturation of SSU-rRNA
Species: Rattus norvegicus
Database: Gene Ontology annotations
Description: Any process involved in the maturation of a precursor Small SubUnit (SSU) ribosomal RNA (rRNA) molecule into a mature SSU-rRNA molecule.
Identifier: GO:0030490
Synonyms: SSU-rRNA maturation
Parent terms: is a rRNA processing; part of ribosomal small subunit biogenesis
Child terms with annotated genes: maturation of SSU-rRNA from tricistronic rRNA transcript (SSU-rRNA, 5.8S rRNA, LSU-rRNA) (42); rRNA acetylation involved in maturation of SSU-rRNA (1)
Aspect: biological process
Evidence codes: IBA biological aspect of ancestor; IEA electronic annotation; ISO sequence orthology; ISS sequence or structural similarity

Genes annotated directly (10):
- Nol7 (nucleolar protein 7): involved in, IEA; ISO
- Riok2 (RIO kinase 2): involved in, ISO
- Rps14 (ribosomal protein S14): involved in, ISS
- Nol11 (nucleolar protein 11): involved in, IEA; IBA; ISO
- Rps19 (ribosomal protein S19): involved in, IBA; ISO
- Riok3 (RIO kinase 3): involved in, IEA; ISO
- AC105531.1: involved in, IEA
- Riok1 (RIO kinase 1): involved in, IBA; IEA; ISO
- Utp4 (UTP4 small subunit processome component): involved in, ISO
- Ddx52 (DExD-box helicase 52): involved in, IEA; IBA

Genes annotated directly: involved in, IBA (14):
Rps19l4, Snu13, Wdr3, Nob1, Rps28, Lsm6, Lsm6l1, Rps19l3, Srfbp1, LOC120095010, Rps28-ps5, Snu13l1, Rps28-ps4, Nop14

Further genes annotated to more specific terms (41):
- Rps13l1 (ribosomal protein S13 like 1)
- Gtf2h5 (general transcription factor IIH subunit 5)
- Pop1 (POP1 ribonuclease P/MRP subunit)
- Rps16-ps7 (ribosomal protein S16, pseudogene 7)
- Abt1 (activator of basal transcription 1)
- LOC100359505 (40S ribosomal protein S21-like)
- Rps13 (ribosomal protein S13)
- Rps16l1 (ribosomal protein S16 like 1)
- Kri1 (KRI1 homolog)
- Bms1 (BMS1 ribosome biogenesis factor)
- Noc4l (nucleolar complex associated 4 homolog)
- Rrs1 (regulator of ribosome synthesis 1)
- Rrp9 (ribosomal RNA processing 9, U3 small nucleolar RNA binding protein)
- Nop9 (NOP9 nucleolar protein)
- Pdcd11 (programmed cell death 11)
- Nat10 (N-acetyltransferase 10)
- Utp25 (UTP25 small subunit processome component)
- Utp18 (UTP18 small subunit processome component)
- Utp6 (UTP6 small subunit processome component)
- Pwp2 (PWP2, small subunit processome component)
- Rps16 (ribosomal protein S16)
- Tsr1 (TSR1, ribosome maturation factor)
- Rpp40 (ribonuclease P/MRP subunit p40)
- Utp20 (UTP20 small subunit processome component)
- Nol10 (nucleolar protein 10)
- LOC120093118 (uncharacterized LOC120093118)
- Rps21 (ribosomal protein S21)
- Fcf1 (Fcf1 rRNA-processing protein)
- Dcaf13 (DDB1 and CUL4 associated factor 13)
- Bysl (bystin-like)
- Slx9 (SLX9 ribosome biogenesis factor)
- Wdr43 (WD repeat domain 43)
- Utp23 (UTP23, small subunit processome component)
- Rcl1 (RNA terminal phosphate cyclase-like 1)
- Utp3 (UTP3, small subunit processome component)
- Rrp36 (ribosomal RNA processing 36)
- LOC102548369 (40S ribosomal protein S16-like)
- Aatf (apoptosis antagonizing transcription factor)
- Tbl3 (transducin (beta)-like 3)
- Heatr1 (HEAT repeat containing 1)
- Ercc2 (ERCC excision repair 2, TFIIH core complex helicase subunit)
